Organism: Homo sapiens
Source: Enrichr library DGIdb Drug Targets 2024
Set type: protein targets of a drug or compound
Resource: https://dgidb.org/

Genes (22):
AANAT, ADRA1A, ADRA1B, ADRA1D, ADRA2A, ADRA2C, ADRB1, ADRB2, CBX1, CP, CSF2, CYP19A1, EHMT2, GFAP, HSPA4, LIPE, MAPK10, MTOR, NRG1, PIK3CG, SRI, VDR

Gene set: ISOPROTERENOL
